Organism: Homo sapiens
Source: CellMarker 2.0
Tissue: Articular Cartilage
Condition: normal

Marker genes (75):
- ADM (adrenomedullin): experiment (PMID 30026257)
- ARID4A (AT-rich interaction domain 4A): experiment (PMID 30026257)
- ARL6IP1 (ARL6 interacting reticulophagy regulator 1): experiment (PMID 30026257)
- ARRDC3 (arrestin domain containing 3): experiment (PMID 30026257)
- ATF3 (activating transcription factor 3): experiment (PMID 30026257)
- BRD2 (bromodomain containing 2): experiment (PMID 30026257)
- C6orf62 (chromosome 6 open reading frame 62): experiment (PMID 30026257)
- CCNL1 (cyclin L1): experiment (PMID 30026257)
- CDKN2AIP (CDKN2A interacting protein): experiment (PMID 30026257)
- CHMP1B (charged multivesicular body protein 1B): experiment (PMID 30026257)
- CKS2 (CDC28 protein kinase regulatory subunit 2): experiment (PMID 30026257)
- CLK1 (CDC like kinase 1): experiment (PMID 30026257)
- CSRNP1 (cysteine and serine rich nuclear protein 1): experiment (PMID 30026257)
- DDIT3 (DNA damage inducible transcript 3): experiment (PMID 30026257)
- DNAJB4 (DnaJ heat shock protein family (Hsp40) member B4): experiment (PMID 30026257)
- EIF4A3 (eukaryotic translation initiation factor 4A3): experiment (PMID 30026257)
- FIBIN (fin bud initiation factor homolog): experiment (PMID 30026257)
- H2AX (H2A.X variant histone): reported as H2AFX; experiment (PMID 30026257)
- HES1 (hes family bHLH transcription factor 1): experiment (PMID 30026257)
- HEXIM1 (HEXIM P-TEFb complex subunit 1): experiment (PMID 30026257)
- ID1 (inhibitor of DNA binding 1): experiment (PMID 30026257)
- ID3 (inhibitor of DNA binding 3): experiment (PMID 30026257)
- IER2 (immediate early response 2): experiment (PMID 30026257)
- IER5 (immediate early response 5): experiment (PMID 30026257)
- ING1 (inhibitor of growth family member 1): experiment (PMID 30026257)
- INTS6 (integrator complex subunit 6): experiment (PMID 30026257)
- ISM1 (isthmin 1): experiment (PMID 30026257)
- JUN (Jun proto-oncogene, AP-1 transcription factor subunit): experiment (PMID 30026257)
- KLF10 (KLF transcription factor 10): experiment (PMID 30026257)
- KLF2 (KLF transcription factor 2): experiment (PMID 30026257)
- KMT2E (lysine methyltransferase 2E (inactive)): experiment (PMID 30026257)
- MASTL (microtubule associated serine/threonine kinase like): experiment (PMID 30026257)
- MCL1 (MCL1 apoptosis regulator, BCL2 family member): experiment (PMID 30026257)
- MT1E (metallothionein 1E): experiment (PMID 30026257)
- MYLIP (myosin regulatory light chain interacting protein): experiment (PMID 30026257)
- NASP (nuclear autoantigenic sperm protein): experiment (PMID 30026257)
- NFKBIA (NFKB inhibitor alpha): experiment (PMID 30026257)
- NR4A1 (nuclear receptor subfamily 4 group A member 1): experiment (PMID 30026257)
- NR4A2 (nuclear receptor subfamily 4 group A member 2): experiment (PMID 30026257)
- NUFIP2 (nuclear FMR1 interacting protein 2): experiment (PMID 30026257)
- NXF1 (nuclear RNA export factor 1): experiment (PMID 30026257)
- OSR2 (odd-skipped related transciption factor 2): experiment (PMID 30026257)
- PCF11 (PCF11 cleavage and polyadenylation factor subunit): experiment (PMID 30026257)
- PER1 (period circadian regulator 1): experiment (PMID 30026257)
- PLK2 (polo like kinase 2): experiment (PMID 30026257)
- PNRC1 (proline rich nuclear receptor coactivator 1): experiment (PMID 30026257)
- PPP1R10 (protein phosphatase 1 regulatory subunit 10): experiment (PMID 30026257)
- PPP1R15A (protein phosphatase 1 regulatory subunit 15A): experiment (PMID 30026257)
- RASD1 (ras related dexamethasone induced 1): experiment (PMID 30026257)
- RBBP6 (RB binding protein 6, ubiquitin ligase): experiment (PMID 30026257)
- RGS16 (regulator of G protein signaling 16): experiment (PMID 30026257)
- RGS2 (regulator of G protein signaling 2): experiment (PMID 30026257)
- RHOB (ras homolog family member B): experiment (PMID 30026257)
- RPPH1 (ribonuclease P RNA component H1): experiment (PMID 30026257)
- RSRC2 (arginine and serine rich coiled-coil 2): experiment (PMID 30026257)
- RSRP1 (arginine and serine rich protein 1): experiment (PMID 30026257)
- SGK1 (serum/glucocorticoid regulated kinase 1): experiment (PMID 30026257)
- SLC20A1 (solute carrier family 20 member 1): experiment (PMID 30026257)
- SLC40A1 (solute carrier family 40 member 1): experiment (PMID 30026257)
- SNAI1 (snail family transcriptional repressor 1): experiment (PMID 30026257)
- SNHG1 (small nucleolar RNA host gene 1): experiment (PMID 30026257)
- SNHG12 (small nucleolar RNA host gene 12): experiment (PMID 30026257)
- TENT5C (terminal nucleotidyltransferase 5C): reported as FAM46C; experiment (PMID 30026257)
- TIPARP (TCDD inducible poly(ADP-ribose) polymerase): experiment (PMID 30026257)
- TOB1 (transducer of ERBB2, 1): experiment (PMID 30026257)
- TRA2A (transformer 2 alpha homolog): experiment (PMID 30026257)
- TRA2B (transformer 2 beta homolog): experiment (PMID 30026257)
- TSC22D2 (TSC22 domain family member 2): experiment (PMID 30026257)
- TSPYL2 (TSPY like 2): experiment (PMID 30026257)
- WSB1 (WD repeat and SOCS box containing 1): experiment (PMID 30026257)
- WWP2 (WW domain containing E3 ubiquitin protein ligase 2): experiment (PMID 30026257)
- ZFP36 (ZFP36 zinc finger CCCH-type): experiment (PMID 30026257)
- ZFP36L1 (ZFP36 like 1 zinc finger CCCH-type): experiment (PMID 30026257)
- ZFP36L2 (ZFP36 like 2 zinc finger CCCH-type): experiment (PMID 30026257)
- ZNF395 (zinc finger protein 395): experiment (PMID 30026257)

Cell type: Homeostatic chondrocyte, Articular Cartilage
Papers: Single-cell RNA-seq analysis reveals the progression of human osteoarthritis. Annals of the rheumatic diseases 2019 (PMID 30026257)
